TAF4
Homo sapiens, miEAA, miRTarBase mature

microRNAs (4):
- hsa-miR-19b-3p
- hsa-miR-19a-3p
- hsa-miR-7-5p
- hsa-miR-93-5p
